Gene set: GOBP_MAINTENANCE_OF_DNA_REPEAT_ELEMENTS
Species: Mus musculus
Database: MSigDB 2026.2.Mm, GO biological process
Description: maintenance of DNA repeat elements
Exact source: GO:0043570

Members (5):
Axin2, Msh2, Msh3, Tcf7l2, Zmpste24
